Organism: Homo sapiens
Source: Enrichr library Rummagene transcription factors
Set type: gene sets mined from supplementary tables of open-access papers
Resource: https://rummagene.com/

Genes (107):
DDX5, SUMO2, HSP90AA1, H2AC7, ACTA1, CSTA, ZMYM4, RFC4, S100A7P3, HSP90AB1, SNW1, S100A8, RESF1, HSPA1B, MGA, AZGP1, PIAS1, RANGAP1, PRDX1, GATAD2A, BLM, PCBP1, CTSD, NFRKB, SERPINB3,
BLMH, ARID3B, TRIM24, KRT6A, MED23, ZMYM2, RNF220, TDP2, KRT6B, EEF2, UBA1, S100A7, ANXA2P2, RAD54L2, GTF2I, TCERG1, TXN, TUBB4B, PIAS3, NAB1, ZNF451, ARG1, HCFC1, SUMO1, CCT8,
NCOR1, XAB2, BRCA2, TOP2B, RPA1, TUBA1C, TRIM28, PCNA, ADNP, YEATS2, S100A9, DSG1, DSP, KRT6C, BUD13, SERPINB4, DSC1, TOP2A, HNRNPA1L3, HNRNPA1L2, GTF3C4, USP7, JUP, GAPDH, GATAD2B,
RANBP2, TRIM33, ANXA2, CASP14, PGAM2, PIP, ZBTB33, HELLS, ACTG1, ARID3A, DCLRE1A, HNRNPK, HSP90AA4P, HNRNPA2B1, UBC, HSPA8, NONO, HNRNPA1, CDKN2AIP, TP53, PARP1, SF3B1, FAM50A, S100A7A, SERPINB12,
HSP90AB3P, CNN3, EXOSC10, PIAS2, ZBTB21, BCOR, HNRNPM

Set: PMC8602451-41467 2021 26807 MOESM10 ESM.xlsx-P53 SUMO1 SUMO2 Ub-ID-Gene Name TP53
Study: PMC8602451
